Set: GNG7
Species: Homo sapiens
Database: Harmonizome dataset Pathway Commons Protein-Protein Interactions
Description: guanine nucleotide binding protein (G protein), gamma 7.  (NCBI Entrez Gene Database, 2788)
Link: http://www.ncbi.nlm.nih.gov/gene/2788
Set type: interacting protein
Association: protein-protein associations from low-throughput or high-throughput protein-protein interaction data
Measurement: association by data aggregation

Genes (191):
ABI1, ABI2, ACP6, ADCY2, ADCY5, ADCY6, ADRA2A, ADRA2C, AKT1, AKT2, AKT3, BAIAP2, BCR, BRK1, BTK, CACNA1A, CACNA1B, CACNA1C, CACNA1D, CACNA1E, CACNA1G, CACNA2D2, CACNB2, CACNB3, CD247,
CD28, CD3G, CD80, CD86, CEP43, CNTRL, CPSF6, CUX1, CYFIP2, FCGR1A, FCGR2A, FCGR3A, FGF1, FGF10, FGF16, FGF17, FGF18, FGF19, FGF2, FGF20, FGF22, FGF23, FGF3, FGF4, FGF5,
FGF6, FGF7, FGF8, FGF9, FGFR1, FGFR1OP2, FGFR2, FGFR3, FGFR4, FYN, FZD1, FZD10, FZD2, FZD3, FZD4, FZD5, FZD6, FZD7, FZD8, FZD9, GAB1, GAB2, GARNL3, GCG, GCGR,
GNB1, GNB2, GNB3, GNB4, GNB5, GNG10, GNG11, GNG12, GNG13, GNG2, GNG3, GNG4, GNG5, GNG8, GNGT1, GNGT2, GPSM1, GPSM2, GRAP2, GRB2, GRK1, GRK2, GRK3, GRK4, GRK5,
GRK6, GRK7, IGHG1, IGHG2, IGHG3, IGHG4, IGKC, IGKV1-5, IGKV4-1, IGLC1, IGLC2, IGLC3, IGLC6, ITK, ITPR1, ITPR2, ITPR3, KCNJ3, KCNJ5, KCNJ6, KCNJ9, KL, KLB, LAT, LAT2,
LCK, LCP2, LRP5, LRP6, LRRFIP1, MPP3, MYO18A, NCKAP1, NME2, OPN1LW, OPN1MW, OPN1SW, OPN3, OPN5, PDC, PDPK1, PIK3CA, PIK3CB, PIK3CD, PIK3CG, PLCB1, PLCB2, PLCB3, PLCB4, PLCG1,
PLCG2, PTK2B, RAC1, RAP1GAP, RGR, RHO, RHOA, RRH, SHC1, SOS1, SYK, TEC, TRIM24, TXK, UBC, VAV1, VAV2, VAV3, WASF1, WASF2, WASF3, WNT1, WNT10A, WNT10B, WNT11,
WNT16, WNT2, WNT2B, WNT3, WNT3A, WNT4, WNT5A, WNT5B, WNT6, WNT7A, WNT7B, WNT8A, WNT8B, WNT9A, WNT9B, ZMYM2
